GO term: positive regulation of opioid receptor signaling pathway
Species: Rattus norvegicus
Database: Gene Ontology annotations
Description: Any process that activates or increases the frequency, rate or extent of opioid receptor signaling pathway.
Identifier: GO:2000476
Synonyms: positive regulation of opioid receptor signalling pathway
Parent terms: is a positive regulation of G protein-coupled receptor signaling pathway; is a regulation of opioid receptor signaling pathway
Regulates: positively regulates G protein-coupled opioid receptor signaling pathway
Child terms with annotated genes: positive regulation of adenylate cyclase-inhibiting opioid receptor signaling pathway (1)
Aspect: biological process
Evidence codes: IMP mutant phenotype

Genes annotated directly (1):
- Arrb2 (arrestin, beta 2): involved in, IMP PMID:19014370

Further genes annotated to more specific terms (1):
- Itgb3 (integrin subunit beta 3)
